# abnormal intestine morphology

Organism: Xenopus laevis
Source: Xenbase phenotype annotations

Any unspecified morphological anomaly of the intestine, such as, for example, abnormal shape or colour.

Genes whose perturbation gives this phenotype (4):
- xbp1.S (X-box binding protein 1 S homeolog): morpholino injection PMID:33098302; mRNA injection PMID:33098302
- shh.S (sonic hedgehog S homeolog): morpholino injection PMID:21276789; mRNA injection PMID:21276789
- shh.L (sonic hedgehog L homeolog): morpholino injection PMID:21276789; mRNA injection PMID:21276789
- xbp1.L (X-box binding protein 1 L homeolog): morpholino injection PMID:33098302; mRNA injection PMID:33098302

Identifier: XPO:0102156
Synonyms: abnormal morphology of intestine
